DDX17
Homo sapiens, miEAA, miRTarBase mature

microRNAs (25):
hsa-let-7b-5p hsa-miR-106b-5p hsa-miR-1266-3p hsa-miR-1277-5p hsa-miR-142-3p hsa-miR-145-5p hsa-miR-155-5p hsa-miR-18a-3p hsa-miR-190a-3p hsa-miR-218-5p hsa-miR-27b-3p hsa-miR-331-3p hsa-miR-3606-5p hsa-miR-3613-5p hsa-miR-377-3p hsa-miR-378c hsa-miR-432-3p hsa-miR-454-5p hsa-miR-5011-5p hsa-miR-539-3p hsa-miR-5690 hsa-miR-6073 hsa-miR-6883-3p hsa-miR-744-5p hsa-miR-92a-3p
